Phenotype: abnormal chordamesoderm morphology
Species: Mus musculus
Database: Mouse Genome Informatics, Mammalian Phenotype annotations of single-gene genotypes
Description: any structural anomaly of the area of axial mesoderm that develops into the notochord
Identifier: MP:0012271
Synonyms: abnormal axial chorda mesoderm morphology; abnormal chorda mesoderm morphology; abnormal chordomesoderm morphology; abnormal presumptive notochord morphology
Parent terms: is a abnormal axial mesoderm morphology
Child terms with annotated genes: abnormal notochordal process morphology (3)

Genes whose perturbation gives this phenotype (2):
- Foxa2 (forkhead box A2): Foxa2<tm1Dnl>/Foxa2<tm1Dnl> PMID:8069910
- Kat2a (K(lysine) acetyltransferase 2A): Kat2a<tm1Roth>/Kat2a<tm1Roth> PMID:11017084

Further genes annotated to more specific terms (3):
Dync2li1 Fgfr1 Ppp1r35
